# Short-lived effector cell (SLEC), Brain

Organism: Mus musculus
Source: CellMarker 2.0
Tissue: Brain
Condition: normal

Marker genes (1):
- Klrg1 (killer cell lectin-like receptor subfamily G, member 1): experiment (PMID 33859041)

Papers: E2A-regulated epigenetic landscape promotes memory CD8 T cell differentiation. Proceedings of the National Academy of Sciences of the United States of America 2021 (PMID 33859041)
